Set: DUSP14
Species: Homo sapiens
Database: Harmonizome dataset DEPOD Substrates of Phosphatases
Description: dual specificity phosphatase 14. Dual-specificity phosphatases (DUSPs) constitute a large heterogeneous subgroup of the type I cysteine-based protein-tyrosine phosphatase superfamily. DUSPs are characterized by their ability to dephosphorylate both tyrosine and serine/threonine residues. They have been implicated as major modulators of critical signaling pathways. DUSP14 contains the consensus DUSP C-terminal catalytic domain but lacks the N-terminal CH2 domain found in the MKP (mitogen-activated protein kinase phosphatase) class of DUSPs (see MIM 600714) (summary by Patterson et al., 2009 [PubMed 19228121]).[supplied by OMIM, Dec 2009] (NCBI Entrez Gene Database, 11072)
Link: http://www.koehn.embl.de/depod/showp.php?gene=DUSP14
Set type: phosphatase
Association: substrate-phosphatase associations from curation of literature and protein informatics databases
Measurement: association by data aggregation

Genes (3):
- MAPK3 (mitogen-activated protein kinase 3)
- MAPK9 (mitogen-activated protein kinase 9)
- MAPK14 (mitogen-activated protein kinase 14)
